Cerebral Hemorrhage
Homo sapiens, Harmonizome dataset HuGE Navigator Gene-Phenotype Associations

Hemorrhage into the parenchyma of the brain. (Human Phenotype Ontology, HP_0001342)

Set type: phenotype
Association: gene-phenotype associations by automated GWAS curation
Measurement: genetic association by text-mining

Genes (230):
A2M, ABCA1, ABCC1, ACE, ACOT7, ACSS1, ACYP2, ADAMTSL5, ADD1, ADRB1, ADRB2, AGT, AGTR1, AKAP12, ALDH1L1, ALDH2, ALOX12, ALOX5, ALOX5AP, AP3D1, APOA1, APOB, APOE, APOH, APP,
ARVCF, ATL1, ATP10A, BIN1, C3, C5, CAMTA1, CARD14, CCDC86, CCT2, CDH15, CDH4, CDYL2, CELSR1, CFH, CHUK, CLEC16A, COL13A1, COL1A2, COL23A1, COL3A1, COL4A1, COL6A3, COLEC11, COX5B,
CPB2, CPLX2, CRP, CST2, CTBP1, CUL9, CXCL12, CYP11B2, DBH, DDAH2, DIDO1, DIP2C, DNAJC6, DOCK1, EIF2AK1, EMC8, ERGIC1, ESR1, F10, F13A1, F2, F5, F7, F8, FAM13A,
FGA, FGB, FGG, FOXF1, FUT7, GAS6, GAS7, GP1BA, GPR135, GPR160, GPX1, HFE, IFNE, IL1A, IL1B, IL21R, IL4, IL6, IRAK1, IRF5, ITGA2, ITGB3, ITM2C, ITPK1, IVD,
JPH3, KCNK17, KDR, KLK1, LAMA3, LARGE2, LDLR, LIMK1, LIPC, LLGL2, LRP1, LRP5, LRPAP1, LTBP2, LZTR1, MAPKAP1, MARCHF10, MCC, MCCC2, MEF2D, MEGF11, MMP3, MMP9, MON1B, MTHFR,
MYH9, MYO7B, NADSYN1, NCEH1, NCF1, NCOR2, NDST1, NINJ2, NOS3, NOTCH3, NUP210, NVL, OGDHL, OSGIN1, PACS2, PANX2, PCSK2, PDGFD, PECAM1, PIGG, PIGQ, PIK3CG, PITRM1, PLA2G3, PLIN1,
PMF1, PML, PNLDC1, POLR1D, PON1, PON2, PON3, PPP1R12B, PRKCH, PRKCQ, PRKG1, PSMA4, PSMB4, PTGES, PTGIS, PTGS1, PTGS2, PTPRN2, PXDN, PYGB, RAB6C, RABGAP1L, RGS12, ROR2, ROS1,
RUVBL2, SBF1, SDK1, SEMA3F, SEPTIN9, SERPINA3, SERPINE1, SIX5, SLC7A8, SLIT2, SORCS2, SORL1, SPTBN4, SPTBN5, SS18L1, SUN1, TAF4, TAFA4, TBCD, TBL3, TCF25, TFF1, TGFBR2, THBS1, TIMP1,
TIMP2, TIMP4, TMEM39A, TNF, TNFRSF11B, TOLLIP, TP53, TP73, TRAPPC9, TRDMT1, TSPAN9, TUBB, UBE2R2, UGGT2, UHRF1, USP20, USP37, VEGFA, VIPR2, VOPP1, VWF, WDR37, WNK2, WNT3, ZC3H3,
ZFP30, ZNF607, ZNF618, ZNF79, ZSWIM2
